Gene list: protein homotrimerization
Species: Homo sapiens
Database: Harmonizome dataset GO Biological Process Annotations 2023
Description: The formation of a protein homotrimer, a macromolecular structure consisting of three noncovalently associated identical subunits. (Gene Ontology, GO_0070207)
Link: http://amigo.geneontology.org/amigo/term/GO_0070207
Set type: biological process
Association: gene-biological process associations from curated gene annotations
Measurement: association by literature curation

Genes (15):
- SIGMAR1 (sigma receptor chaperone 1)
- PXDN (peroxidasin)
- AMH (anti-Mullerian hormone)
- ASIC1 (acid sensing ion channel subunit 1)
- HLA-G (major histocompatibility complex, class I, G)
- CLYBL (citramalyl-CoA lyase)
- ITLN1 (intelectin 1)
- P2RX3 (purinergic receptor P2X 3)
- SLC1A5 (solute carrier family 1 member 5)
- PNPT1 (polyribonucleotide nucleotidyltransferase 1)
- STEAP4 (STEAP4 metalloreductase)
- SCARA5 (scavenger receptor class A member 5)
- MLKL (mixed lineage kinase domain like pseudokinase)
- ALOX5AP (arachidonate 5-lipoxygenase activating protein)
- SLC1A2 (solute carrier family 1 member 2)
